Hepatocytes, Embryos
Danio rerio, singleCellBase

Papers: A single-cell transcriptome atlas for zebrafish development
Tissue: Embryos

Markers, PMID 31782996 (2):
fabp10a cp1
